unconventional myosin complex (GO:0016461)
Homo sapiens, miEAA, GO Annotations indirect mature

microRNAs (203):
hsa-let-7a-5p, hsa-let-7b-5p, hsa-let-7c-5p, hsa-miR-101-3p, hsa-miR-106a-5p, hsa-miR-106b-5p, hsa-miR-1224-3p, hsa-miR-1234-3p, hsa-miR-1237-3p, hsa-miR-1248, hsa-miR-1264, hsa-miR-128-3p, hsa-miR-1287-5p, hsa-miR-1289, hsa-miR-1304-3p, hsa-miR-1306-5p, hsa-miR-1307-3p, hsa-miR-137-3p, hsa-miR-140-3p, hsa-miR-140-5p, hsa-miR-143-3p, hsa-miR-145-5p, hsa-miR-146a-5p, hsa-miR-146b-5p, hsa-miR-1470,
hsa-miR-150-5p, hsa-miR-155-3p, hsa-miR-155-5p, hsa-miR-17-5p, hsa-miR-181a-2-3p, hsa-miR-181b-5p, hsa-miR-186-3p, hsa-miR-18a-3p, hsa-miR-1910-5p, hsa-miR-1913, hsa-miR-1915-3p, hsa-miR-193b-5p, hsa-miR-197-3p, hsa-miR-204-3p, hsa-miR-20a-5p, hsa-miR-20b-5p, hsa-miR-21-5p, hsa-miR-211-3p, hsa-miR-2116-3p, hsa-miR-212-5p, hsa-miR-216a-3p, hsa-miR-22-3p, hsa-miR-2276-3p, hsa-miR-27a-3p, hsa-miR-27b-3p,
hsa-miR-302a-3p, hsa-miR-302b-3p, hsa-miR-302c-3p, hsa-miR-302d-3p, hsa-miR-302e, hsa-miR-3135b, hsa-miR-3150b-3p, hsa-miR-3159, hsa-miR-3170, hsa-miR-3179, hsa-miR-3187-3p, hsa-miR-3198, hsa-miR-3202, hsa-miR-320a-3p, hsa-miR-324-3p, hsa-miR-324-5p, hsa-miR-335-5p, hsa-miR-34a-5p, hsa-miR-3663-5p, hsa-miR-3667-3p, hsa-miR-3681-3p, hsa-miR-3692-3p, hsa-miR-3692-5p, hsa-miR-372-3p, hsa-miR-373-3p,
hsa-miR-382-3p, hsa-miR-3934-5p, hsa-miR-4270, hsa-miR-4273, hsa-miR-4284, hsa-miR-4287, hsa-miR-4294, hsa-miR-4309, hsa-miR-4435, hsa-miR-4438, hsa-miR-4441, hsa-miR-4444, hsa-miR-4448, hsa-miR-4469, hsa-miR-4638-5p, hsa-miR-4646-5p, hsa-miR-4667-3p, hsa-miR-4668-5p, hsa-miR-4677-5p, hsa-miR-4685-3p, hsa-miR-4701-5p, hsa-miR-4707-3p, hsa-miR-4713-5p, hsa-miR-4716-5p, hsa-miR-4719,
hsa-miR-4726-3p, hsa-miR-4731-3p, hsa-miR-4731-5p, hsa-miR-4747-5p, hsa-miR-4755-3p, hsa-miR-4757-5p, hsa-miR-4781-3p, hsa-miR-4784, hsa-miR-4801, hsa-miR-498-5p, hsa-miR-5088-3p, hsa-miR-5089-5p, hsa-miR-512-3p, hsa-miR-5193, hsa-miR-5196-5p, hsa-miR-519d-3p, hsa-miR-520a-3p, hsa-miR-520b-3p, hsa-miR-520c-3p, hsa-miR-520d-3p, hsa-miR-520e-3p, hsa-miR-520g-3p, hsa-miR-520h, hsa-miR-526b-3p, hsa-miR-532-3p,
hsa-miR-548ac, hsa-miR-548ae-3p, hsa-miR-548ah-3p, hsa-miR-548aj-3p, hsa-miR-548am-3p, hsa-miR-548aq-3p, hsa-miR-548bb-3p, hsa-miR-548d-3p, hsa-miR-548e-5p, hsa-miR-548h-3p, hsa-miR-548j-3p, hsa-miR-548s, hsa-miR-548x-3p, hsa-miR-548z, hsa-miR-552-3p, hsa-miR-5584-5p, hsa-miR-5589-5p, hsa-miR-570-3p, hsa-miR-5702, hsa-miR-574-5p, hsa-miR-582-3p, hsa-miR-588, hsa-miR-592, hsa-miR-593-3p, hsa-miR-595,
hsa-miR-597-5p, hsa-miR-6071, hsa-miR-6131, hsa-miR-615-3p, hsa-miR-619-5p, hsa-miR-626, hsa-miR-629-3p, hsa-miR-6504-3p, hsa-miR-6506-5p, hsa-miR-6509-3p, hsa-miR-6722-5p, hsa-miR-6734-3p, hsa-miR-6739-3p, hsa-miR-6741-3p, hsa-miR-6744-3p, hsa-miR-6749-3p, hsa-miR-6754-5p, hsa-miR-6764-5p, hsa-miR-6778-3p, hsa-miR-6807-5p, hsa-miR-6817-3p, hsa-miR-6818-3p, hsa-miR-6825-5p, hsa-miR-6828-3p, hsa-miR-6840-3p,
hsa-miR-6843-3p, hsa-miR-6848-3p, hsa-miR-6849-3p, hsa-miR-6855-5p, hsa-miR-6867-3p, hsa-miR-6867-5p, hsa-miR-6868-3p, hsa-miR-6872-3p, hsa-miR-6873-3p, hsa-miR-6876-3p, hsa-miR-6878-3p, hsa-miR-6882-3p, hsa-miR-6882-5p, hsa-miR-6890-3p, hsa-miR-6895-3p, hsa-miR-7106-5p, hsa-miR-7107-5p, hsa-miR-7110-3p, hsa-miR-7151-3p, hsa-miR-7155-5p, hsa-miR-7156-5p, hsa-miR-765, hsa-miR-8070, hsa-miR-9-5p, hsa-miR-924,
hsa-miR-92a-3p, hsa-miR-93-3p, hsa-miR-93-5p
